Gene set: Hereditary hemorrhagic telangiectasia
Species: Homo sapiens
Database: Enrichr library Jensen DISEASES
Set type: genes associated with a disease
Resource: http://diseases.jensenlab.org/

Genes (13):
SMAD4, GDF2, ZYX, RASA1, ENG, VEGFA, BMP10, DYNLT4, BMPR2, BMPR1A, TGFB1, TGFBR1, ACVRL1
